GO term: 2,4-dienoyl-CoA reductase (NADPH) activity
Species: Mus musculus
Database: Gene Ontology annotations
Description: Catalysis of the reactions: a 4,5-saturated-(2E)-enoyl-CoA + NADP+ = a (2E,4E)-dienoyl-CoA + H+ + NADPH, and a (2E,4Z)-dienoyl-CoA + H+ + NADPH = a 4,5-saturated-(2E)-enoyl-CoA + NADP+.
Identifier: GO:0008670
Parent terms: is a oxidoreductase activity, acting on the CH-CH group of donors, NAD or NADP as acceptor
Aspect: molecular function
Evidence codes: IBA biological aspect of ancestor; IEA electronic annotation; ISO sequence orthology; ISS sequence or structural similarity

Genes annotated directly (2):
- Decr1 (2,4-dienoyl CoA reductase 1, mitochondrial): enables, ISS; IBA; IEA; ISO
- Decr2 (2-4-dienoyl-Coenzyme A reductase 2, peroxisomal): enables, IEA; ISS; IBA; ISO; 1 more
